# MP_ABNORMAL_OVARY_SECRETION

Organism: Mus musculus
Source: MSigDB 2026.2.Mm, Mammalian Phenotype Ontology

anomaly in the production and/or release of hormones from ovarian tissue

Members (7):
- Chst8 (carbohydrate sulfotransferase 8)
- Fshr (follicle stimulating hormone receptor)
- Gsx1 (GS homeobox 1)
- Lhcgr (luteinizing hormone/choriogonadotropin receptor)
- Npc1 (NPC intracellular cholesterol transporter 1)
- Ptgfr (prostaglandin F receptor)
- Rspo1 (R-spondin 1)

Exact source: MP:0002783
